# positive regulation of collagen biosynthetic process (GO:0032967)

Organism: Homo sapiens
Source: miEAA, GO Annotations mature

microRNAs (1):
hsa-miR-149-5p
